familial hypocalciuric hypercalcemia 2
Homo sapiens, Alliance of Genome Resources disease annotations

A familial hypocalciuric hypercalcemia that has material basis in heterozygous mutation in the GNA11 gene on chromosome 19p13.

Identifier: DOID:0060701
Synonyms: familial benign hypercalcemia, type 2; familial benign hypercalcemia, type II; familial hypocalciuric hypercalcemia type 2; familial hypocalciuric hypercalcemia, type II; FBH2; FHH type 2
Parent terms: is a familial hypocalciuric hypercalcemia
Evidence codes: IAGP association of genotype and phenotype

Associated genes (1):
- GNA11 (G protein subunit alpha 11): implicated, IAGP
